THAP7 (THAP domain containing 7)
Homo sapiens, ChEA3, GTEx co-expression library

Content: the 300 genes whose expression follows the factor's most closely across GTEx samples

Co-expressed genes (300):
ASPSCR1, GPS1, TRMT2A, ARRDC1-AS1, WDR24, SCYL1, C14orf39, MRPL43, FAAP20, GPS2, ARL6IP4, ZNF688, MRPL38, BBS4, NUBP2, PPP6R2, PHF1, SIVA1, EIF2B4, JMJD4, SCAND1, RNF25, POLRMT, TSSC4, YIPF2,
ZFTRAF1, DXO, FBRSL1, PARP6, RANBP3, PTOV1, PTOV1-AS1, RHBDD3, DRG2, FASTK, AAAS, TTC4, AP4M1, SGTA, ARFGAP1, DGCR6L, NCAPH2, MTRFR, MAP2K2, EXOC3, MIB2, PELP1, PICK1, SETD1A, EMC9,
FMC1, L3MBTL2, SGF29, NOC4L, BRAT1, ZNF414, TRAPPC12, PSMC5, STK11, ZNF513, ALKBH5, DPM3, ANKRD54, CFAP91, TRIM39, EIF3G, ZNF839, HDAC6, AP3D1, TUT1, ZNF446, RNF31, ZNF76, ZNHIT2, INTS1,
AARSD1, CITED1, C19orf44, RFNG, DPP7, SMPD4, ILKAP, CCAR2, PILRB, PIGQ, MTG2, PRPF40B, ZFPL1, SYMPK, EXOC3-AS1, SUPT5H, SPPL2B, CHCHD5, ZNF10, AKAP8L, HSF1, ZNF628, FBXO10, SLC66A1, HAX1,
THNSL2, B4GALT7, RING1, DUS1L, UBE2J2, TSC2, PHF21B, FOXO6, SLC25A38, METTL25B, DHX30, POMT2, TOLLIP-DT, PRPF31, STK33, STX18, HDGFL2, IFT172, IRF2BP1, EP400P1, SLC2A8, PPP1R16A, ANTKMT, CLASRP, CCDC24,
NOSIP, RFX1, NME3, CFAP410, AURKAIP1, DPH1, ST3GAL3, STX6, DYRK1B, IL17RC, VPS28, CPSF7, TRAPPC4, NPHP1, TMEM222, COMMD4, ANKS3, TBL3, CCS, MTPN, TMEM150A, TRPT1, TAF6L, FAM163A, ZNF768,
MYG1, ELOF1, CFAP298, PRKRIP1, ZNF747, CLBA1, ZBED5-AS1, R3HCC1, GABARAP, ATG13, ABHD16A, POLL, TCF25, FBXL15, C19orf18, ACTR2, MROH8, MAP2K7, ILF3-DT, UBXN1, COPS7B, XRCC1, ENDOV, BUD23, MIR7-3HG,
KANSL3, ERMARD, SIX6, PDCL, POMT1, SCAF1, SMDT1, WDR90, SLC39A3, OSBPL8, CREB3, ABI1, GH1, MYO15A, PMPCA, TMUB1, B9D1, STK36, NFKBIL1, CUTA, MAST2, METTL23, WDR5, SURF2, NPRL2,
MBD1, NAT9, STRN, CCDC74A, BAIAP3, DUS3L, CTTNBP2NL, ADRM1, MTHFSD, TSPYL2, ZSWIM8, MRPL55, RALA, SHARPIN, UCK1, FAM53A, ZSWIM7, HFM1, INTS11, TADA3, YJU2B, GHRHR, BPIFB3, ZNF599, ELP5,
KRTCAP2, EDC4, EMC10, WDR73, ANAPC2, SPTLC1, XAB2, SUGP1, EXTL3-AS1, PRL, WASH2P, AGAP6, CCDC74B, PAF1, MRPL57, REC8, FBRS, IFT88, MED25, CRAT, MEPCE, TRIM28, HIRIP3, ADAM17, GTF2IRD2B,
CDC42, TTC12, TMOD3, FBXW5, DNAJC4, HSF4, SNAPC4, TMEM259, STX7, MRPS26, RPUSD3, SURF1, VARS1, SWI5, LHX3, MRPL54, RIMOC1, CDAN1, POLR2I, PPP1R37, ACER3, MRPS15, IGSF1, POU1F1, YWHAB,
RNPS1, SDR39U1, ZNF444, TMEM50A, RTEL1, NELFE, DVL1, TMEM129, LINC00174, FAM227B, CCDC154, NEURL4, ELP6, NTMT1, FUZ, CDRT4, ATG4B, ZNF517, ENKD1, POMC, MBD3, IFT27, BRD8, CCDC181, GTF3C5
